GO term: Ndc80 complex
Species: Sus scrofa
Database: Gene Ontology annotations
Description: An essential outer kinetochore complex involved in the attachment of microtubule ends to the chromosomes during mitosis.
Identifier: GO:0031262
Synonyms: Nuf2-Ndc80 complex
Parent terms: is a protein-containing complex; part of outer kinetochore
Aspect: cellular component
Evidence codes: IBA biological aspect of ancestor; IEA electronic annotation

Genes annotated directly (4):
- NDC80 (NDC80 kinetochore complex component): part of, IEA; IBA
- NUF2 (NUF2 component of NDC80 kinetochore complex): part of, IEA; IBA
- SPC24 (SPC24 component of NDC80 kinetochore complex): part of, IBA; IEA
- SPC25 (SPC25 component of NDC80 kinetochore complex): part of, IEA; IBA
